exogenous protein binding
Homo sapiens, miEAA, miRPathDB GO Molecular function mature

microRNAs (5):
hsa-miR-302d-5p, hsa-miR-146a-5p, hsa-miR-302b-5p, hsa-miR-155-5p, hsa-miR-125a-5p
